Organism: Homo sapiens
Source: Probes & Drugs

Targets (4):
- CYP2C19 (cytochrome P450 family 2 subfamily C member 19): biochemical pActivity 5.2
- CYP2C9 (cytochrome P450 family 2 subfamily C member 9): biochemical pActivity 5.2
- CYP3A4 (cytochrome P450 family 3 subfamily A member 4): biochemical pActivity 4.65
- GAA (alpha glucosidase): biochemical pActivity 6.8

Compound: PD226439
